MYRFL (myelin regulatory factor like)
Homo sapiens, ChEA3, GTEx co-expression library

Content: the 300 genes whose expression follows the factor's most closely across GTEx samples

Co-expressed genes (300):
SLC10A2, APOBEC1, SLC6A19, MALRD1, NAALADL1, SLC7A9, MEP1B, CDHR2, MS4A10, SI, MEP1A, CPO, ALPI, FABP2, MUC17, HNF4G, SLC15A1, SLC13A2, MYO1A, SLC5A9, SLC5A1, MUC3A, ENPEP, XPNPEP2, MS4A8,
CEACAM18, TREH, CDHR5, TM6SF2, TMEM253, REG4, APOA4, SLC17A8, SLC51B, RBP2, HKDC1, DPEP1, TM4SF20, TMIGD1, SLC23A1, GUCA2A, ANPEP, SMIM24, SLC13A1, DEFA6, PLCB3, KCNJ13, C3orf85, ACE2, ERICH4,
ANXA13, DGAT1, FAM151A, ACE, OAT, VIL1, C11orf86, ACSL5, BTNL3, MYO7B, MROH3P, AMN, SPINK4, CLDN15, BAIAP2L2, FABP6, MTTP, AOC1, ADGRG7, GUCY2C, DEFA5, TBX10, TUBAL3, CHST5, ANKRD40CL,
MISP, CASP16P, EPS8L3, LINC02000, CES2, LINC00479, LINC00974, SLC39A4, LINC01648, GUCA2B, PEPD, SLC28A2, MGAM, MUC2, B3GALT5, SLC52A1, P2RY4, ITLN2, FADS6, GBA3, NLRP6, CCL25, CLCA1, SLC6A20, UGT2A3,
SLC3A1, ANKS4B, PLS1, BTNL8, CLRN3, ALDOB, MOGAT3, USH1C, NBPF4, PTPRH, SOAT2, SMIM31, SLC23A3, ZZEF1, SLC5A12, SLC1A1, NHERF4, ATOH1, MARVELD3, PLB1, SMPD3, ENTPD8, DNASE1, MUC13, DQX1,
GNA11, TDP2, LRRC75A, SLC2A5, PCK2, ISX, HTR4, GPR35, SULT1A2, LINC02313, SCIN, SULT1C3, BCL2L15, PHGR1, PHLPP2, AGR3, DDC, TMEM37, NBPF6, SLC37A1, CDH17, DPP4, GIMD1, TMC5, HSD3B1,
MOGAT2, SLC46A3, HHLA2, APOB, CORO2A, DHDH, CYP4F12, EPCAM, PCSK5, TRPM5, MGAT4B, CAPN13, CYP3A4, LRRC19, KCNA6, TMPRSS15, PDE9A, PRAP1, NR1I2, TMEM92, TKFC, CDKN2B-AS1, TINAG, HEPACAM2, NR1H4,
ARR3, TMEM106C, ATP1A1, PRELID2, SLC51A, KCNH6, KHK, BCO1, GDA, ACY3, MGAM2, FLVCR1, TMEM45B, TMEM150B, SLC7A7, ANO9, C1QTNF12, PRORY, AKR7L, TMEM139, DMBT1, C1orf115, PLAAT2, CARD10, GSTM4,
HEPH, KRT20, UGT1A10, SLC67A1, HNF4A, SLC5A4, CYP3A5, ADTRP, SMPDL3A, LRRC66, MAOA, TMEM236, RBMY2EP, GSDMB, GLOD5, NUDT16, HSD17B11, TSPAN8, MGAT4A, SSUH2, CGN, NAT8B, OLFM4, HECTD3, CA13,
CHP2, KBTBD11-OT1, PPP1R14D, INAVA, PTGR1, URAD, CCR9, PAX4, GPR153, EFNA2, LINC01924, CDX1, NTS, FGF19, BPNT1, RETNLB, GPA33, SELENOP, ALDH18A1, PYY, PLA2G12B, CARMIL1, GBP3, VILL, VDR,
SACK1E, PRR15, DAB1, HSD17B2, KCNK5, DEFB131A, ST14, FRK, CALML4, MS4A18, KRT19, SLC36A1, PRSS8, ZG16, KLC4, DGKQ, SLC35G1, SGK1, HEBP1, CUBN, CNDP2, HTR3E, GBA2, SEMA6D, LINC01133,
SEMA4G, PRKG2, LINC01443, VSIG10, CLDN7, PDZK1, LINC01555, TRIM15, DENND1B, ARHGEF16, AKR1C3, CLDN3, SLC17A4, CDX2, CBR1, CACNA1F, PLEKHS1, EGFR-AS1, HTR1D, MYO15B, TJP3, GMDS, CD2AP, ADCK5, GALNT7
